alpha-1,4-N-acetylgalactosaminyltransferase activity
Macaca mulatta, Gene Ontology annotations

Catalysis of the reaction: an N-acetyl-beta-D-galactosaminyl derivative + UDP-N-acetyl-alpha-D-galactosamine = an N-acetyl-alpha-D-galactosaminyl-(1->4)-N-acetyl-beta-D-galactosaminyl derivative + UDP + H+.

Identifier: GO:0035248
Synonyms: alpha-1,4-GalNAc transferase activity
Parent terms: is a acetylgalactosaminyltransferase activity
Aspect: molecular function
Evidence codes: IEA electronic annotation

Genes annotated directly (1):
- EXTL2 (exostosin like glycosyltransferase 2): enables, IEA
